spinocerebellar ataxia 40
Homo sapiens, Rat Genome Database disease ontology annotations

An autosomal dominant cerebellar ataxia that is characterized by progressive gait abnormalities, dysarthria, tremor and hyporeflexia, has material basis in mutation in the CCDC88C gene.

Identifier: DOID:0050986
Synonyms: SCA40; spinocerebellar ataxia type 40
Parent terms: is a autosomal dominant cerebellar ataxia
Evidence codes: IAGP association of genotype and phenotype

Genes annotated directly (1):
- CCDC88C (coiled-coil and HOOK domain protein 88C): IAGP from OMIM; IAGP from ClinVar PMID:18414213; IAGP from ClinVar PMID:25062847; 1 more
